Organism: Homo sapiens
Source: miEAA, miRPathDB GO Biological process mature

microRNAs (1):
hsa-miR-191-5p

microRNA set: glycosphingolipid catabolic process
